Organism: Homo sapiens
Source: Rat Genome Database disease ontology annotations
Evidence codes: IAGP association of genotype and phenotype

Genes annotated directly (73):
- ACTG1 (actin gamma 1): IAGP from ClinVar PMID:25741868
- DIAPH1 (diaphanous related formin 1): IAGP from ClinVar PMID:28492532
- DYRK1A (dual specificity tyrosine phosphorylation regulated kinase 1A): IAGP from ClinVar PMID:25741868
- MED13L (mediator complex subunit 13L): IAGP from ClinVar; IAGP from ClinVar PMID:25741868
- GATAD2B (GATA zinc finger domain containing 2B): IAGP from ClinVar PMID:25741868
- ARMC9 (armadillo repeat containing 9): IAGP from ClinVar PMID:25741868
- FBN2 (fibrillin 2): IAGP from ClinVar PMID:28492532
- PIGQ (phosphatidylinositol glycan anchor biosynthesis class Q): IAGP from ClinVar PMID:16199547
- OGT (O-linked N-acetylglucosamine (GlcNAc) transferase): IAGP from ClinVar PMID:25741868
- DDX3X (DEAD-box helicase 3 X-linked): IAGP from ClinVar PMID:22722829; IAGP from ClinVar PMID:25741868
- UGP2 (UDP-glucose pyrophosphorylase 2): IAGP from ClinVar PMID:25741868
- TBL1XR1 (TBL1X/Y related 1): IAGP from ClinVar PMID:26769062
- SAMD9L (sterile alpha motif domain containing 9 like): IAGP from ClinVar PMID:25741868
- TMEM208 (transmembrane protein 208): IAGP from ClinVar PMID:25741868
- CHAMP1 (chromosome alignment maintaining phosphoprotein 1): IAGP from ClinVar PMID:23020937
- MAP2K2 (mitogen-activated protein kinase kinase 2): IAGP from ClinVar PMID:17366577
- KMT2D (lysine methyltransferase 2D): IAGP from ClinVar; IAGP from ClinVar PMID:18414213
- NDUFAF8 (NADH:ubiquinone oxidoreductase complex assembly factor 8): IAGP from ClinVar PMID:25741868
- STXBP1 (syntaxin binding protein 1): IAGP from ClinVar PMID:19557857
- CHD7 (chromodomain helicase DNA binding protein 7): IAGP from ClinVar PMID:16400610
- SMPD4 (sphingomyelin phosphodiesterase 4): IAGP from ClinVar PMID:25741868
- NLGN4X (neuroligin 4 X-linked): IAGP from ClinVar PMID:18093521
- ABCA4 (ATP binding cassette subfamily A member 4): IAGP from ClinVar PMID:10958763
- PPFIA3 (PPFI scaffold protein A3): IAGP from ClinVar PMID:25741868
- KCNV2 (potassium voltage-gated channel modifier subfamily V member 2): IAGP from ClinVar PMID:17896311
- ARVCF (ARVCF delta catenin family member): IAGP from ClinVar PMID:25741868
- PDHA1 (pyruvate dehydrogenase E1 subunit alpha 1): IAGP from ClinVar PMID:10679936
- HECW2 (HECT, C2 and WW domain containing E3 ubiquitin protein ligase 2): IAGP from ClinVar PMID:23545411
- NDUFA10 (NADH:ubiquinone oxidoreductase subunit A10): IAGP from ClinVar PMID:25741868
- OPHN1 (oligophrenin 1): IAGP from ClinVar PMID:25741868
- RNU4-2 (RNA, U4 small nuclear 2): IAGP from ClinVar PMID:25741868
- RTN2 (reticulon 2): IAGP from ClinVar PMID:25741868
- COL4A2 (collagen type IV alpha 2 chain): IAGP from ClinVar PMID:28492532
- SYT1 (synaptotagmin 1): IAGP from ClinVar PMID:25741868
- NF1 (neurofibromin 1): IAGP from ClinVar PMID:25741868
- CFTR (CF transmembrane conductance regulator): IAGP from ClinVar PMID:15371903
- HERC1 (HECT and RLD domain containing E3 ubiquitin protein ligase family member 1): IAGP from ClinVar PMID:28492532
- MORC2 (MORC family CW-type zinc finger 2): IAGP from ClinVar PMID:25741868
- POLR3A (RNA polymerase III subunit A): IAGP from ClinVar PMID:25741868
- POGZ (pogo transposable element derived with ZNF domain): IAGP from ClinVar PMID:25533962
- EZH1 (enhancer of zeste 1 polycomb repressive complex 2 subunit): IAGP from ClinVar PMID:25741868
- ITPR1 (inositol 1,4,5-trisphosphate receptor type 1): IAGP from ClinVar PMID:10664581
- SLC25A46 (solute carrier family 25 member 46): IAGP from ClinVar PMID:25741868
- NUDT2 (nudix hydrolase 2): IAGP from ClinVar PMID:25741868
- PAFAH1B1 (platelet activating factor acetylhydrolase 1b regulatory subunit 1): IAGP from ClinVar PMID:11115846
- FOXG1 (forkhead box G1): IAGP from ClinVar PMID:19564653
- ACTB (actin beta): IAGP from ClinVar PMID:25741868
- ATP1A3 (ATPase Na+/K+ transporting subunit alpha 3): IAGP from ClinVar PMID:24842602
- CREBBP (CREB binding lysine acetyltransferase): IAGP from ClinVar PMID:25741868
- GFER (growth factor, augmenter of liver regeneration): IAGP from ClinVar PMID:25741868
- BBS1 (Bardet-Biedl syndrome 1): IAGP from ClinVar PMID:25741868
- KDM5C (lysine demethylase 5C): IAGP from ClinVar PMID:19826449
- SET (SET nuclear proto-oncogene): IAGP from ClinVar PMID:25741868
- SH2B1 (SH2B adaptor protein 1): IAGP from ClinVar PMID:23160192
- CACNA1C (calcium voltage-gated channel subunit alpha1 C): IAGP from ClinVar PMID:25741868
- ARID1B (AT-rich interaction domain 1B): IAGP from ClinVar; IAGP from ClinVar PMID:10361086
- TANGO2 (transport and golgi organization 2 homolog): IAGP from ClinVar PMID:25741868
- EFL1 (elongation factor like GTPase 1): IAGP from ClinVar PMID:25741868
- PHIP (PHIP subunit of CUL4-Ring ligase complex): IAGP from ClinVar PMID:25741868
- RHOA (ras homolog family member A): IAGP from ClinVar PMID:25741868
- CUL4B (cullin 4B): IAGP from ClinVar PMID:10978355
- MAGEL2 (MAGE family member L2): IAGP from ClinVar PMID:25473036; IAGP from ClinVar PMID:27195816
- MED12 (mediator complex subunit 12): IAGP from ClinVar PMID:25741868
- CDH3 (cadherin 3): IAGP from ClinVar PMID:28492532
- DOCK7 (dedicator of cytokinesis 7): IAGP from ClinVar PMID:25741868
- BCKDK (branched chain keto acid dehydrogenase kinase): IAGP from ClinVar PMID:25741868
- CACNA1E (calcium voltage-gated channel subunit alpha1 E): IAGP from ClinVar PMID:25741868; IAGP from ClinVar PMID:30343943
- DPAGT1 (dolichyl-phosphate N-acetylglucosaminephosphotransferase 1): IAGP from ClinVar PMID:22742743
- TRA2B (transformer 2 beta homolog): IAGP from ClinVar PMID:25741868
- CLCN4 (Cl-/H+ antiporter 4): IAGP from ClinVar PMID:28492532
- RNASEH2A (ribonuclease H2 subunit A): IAGP from ClinVar PMID:21454563; IAGP from ClinVar PMID:25741868
- EBF3 (EBF transcription factor 3): IAGP from ClinVar PMID:25741868
- FRA10AC1 (FRA10A associated CGG repeat 1): IAGP from ClinVar PMID:25741868

Genes annotated directly: IAGP from ClinVar (7):
- CTCF (CCCTC-binding factor)
- ZNF865 (zinc finger protein 865)
- PAPSS1 (3'-phosphoadenosine 5'-phosphosulfate synthase 1)
- FRMPD4 (FERM and PDZ domain containing 4)
- KMT2A (lysine methyltransferase 2A)
- BASP1 (brain abundant membrane attached signal protein 1)
- HERC2 (HECT and RLD domain containing E3 ubiquitin protein ligase 2)

Further genes annotated to more specific terms (2):
MTOR TUSC3

Disease: exotropia
A form of ocular misalignment where the visual axes diverge inappropriately. For example, medial rectus muscle weakness may produce this condition as the affected eye will deviate laterally upon attempted forward gaze. An exotropia occurs due to the relatively unopposed force exerted on the eye by the lateral rectus muscle, which pulls the eye in an outward direction.
Identifier: DOID:1143
Synonyms: divergent concomitant strabismus; divergent strabismus; exodeviation; exodeviations; exophoria; primary exotropia
Parent terms: is a strabismus
Child terms with annotated genes: alternating exotropia (3)
